Daptomycin
Homo sapiens, Probes & Drugs

Targets (5):
- PTGS1 (prostaglandin-endoperoxide synthase 1): biochemical pActivity 4.94
- PDE4A (phosphodiesterase 4A): biochemical pActivity 7.52
- CTSL (cathepsin L): biochemical pActivity 5.1
- DRD1 (dopamine receptor D1): biochemical pActivity 4.63
- FOLP: binding agent
